Organism: Drosophila melanogaster
Source: Alliance of Genome Resources curated wild-type expression

Genes expressed here (10):
- bero (belly roll): (embryonic stage 16, RNA in situ) PMID:18077143; (embryonic stage 17, RNA in situ) PMID:18077143; 3 more
- Con (Connectin): (embryonic stage, protein expression) PMID:1505024
- Dr (Drop): (embryonic stage 16, in situ reporter) PMID:9272951
- Fie (Fire exit): (embryonic stage 15, in situ reporter) PMID:18077143; (embryonic stage 17, in situ reporter) PMID:18077143; 6 more
- Gli (Gliotactin): (embryonic stage 16, in situ reporter) PMID:18077143; (embryonic stage 14, in situ reporter) PMID:18077143; 3 more
- mirr (mirror): (embryonic stage 17, in situ reporter) PMID:18077143; (embryonic stage 15, in situ reporter) PMID:18077143; 2 more
- nej (nejire): (embryonic stage 15, in situ reporter) PMID:21213301
- repo (reversed polarity): (embryonic stage, immunohistochemistry) PMID:7607085
- svp (seven up): (embryonic stage 17, in situ reporter) PMID:18077143; (embryonic stage 16, in situ reporter) PMID:18077143; 3 more
- wg (wingless): (embryonic stage 17, in situ reporter) PMID:18077143; (embryonic stage 16, in situ reporter) PMID:18077143; 3 more

Structure: embryonic peripheral glial cell 10
Embryonic peripheral glial cell associated with the intersegmental nerve (ISN), located at its distal end, laterally to ePG9 (von Hilchen et al., 2008). It develops from a sensory organ precursor cell (Nelson and Laughon, 1993; von Hilchen et al., 2008) and gives rise to a subperineurial glial cell (von Hilchen et al., 2013).
Identifier: FBbt:00001330
Synonyms: ePG10; peripheral glial cell 3 of ISN; PG3
Parent terms: is a embryonic peripheral glial cell
